Organism: Homo sapiens
Source: CellMarker 2.0
Tissue: Colon
Condition: Colorectal Cancer

Marker genes (2):
- CD44 (CD44 molecule (IN blood group)): experiment (PMID 34409732)
- EPHB2 (EPH receptor B2): experiment (PMID 34409732)

Cell type: Stem cell, Colon, Colorectal Cancer
Cell Ontology: CL:0000034
Papers: Mitogen-activated protein kinase activity drives cell trajectories in colorectal cancer. EMBO molecular medicine 2021 (PMID 34409732)
